# ITCH E3 ubiquitin ligase deficiency

Organism: Homo sapiens
Source: Enrichr library Rare Diseases AutoRIF Gene Lists
Set type: genes associated with a disease
Resource: https://amp.pharm.mssm.edu/geneshot/

Genes (67):
- RC3H1 (ring finger and CCCH-type domains 1)
- TAB1 (TGF-beta activated kinase 1 (MAP3K7) binding protein 1)
- MMP9 (matrix metallopeptidase 9)
- H2AX (H2A.X variant histone)
- WWP1 (WW domain containing E3 ubiquitin protein ligase 1)
- SMAD4 (SMAD family member 4)
- TAX1BP1 (Tax1 binding protein 1)
- CTLA4 (cytotoxic T-lymphocyte associated protein 4)
- FOXP3 (forkhead box P3)
- TAFAZZIN (tafazzin, phospholipid-lysophospholipid transacylase)
- TRAF5 (TNF receptor associated factor 5)
- UBE3A (ubiquitin protein ligase E3A)
- PTEN (phosphatase and tensin homolog)
- AMOTL1 (angiomotin like 1)
- NEDD4 (NEDD4 E3 ubiquitin protein ligase)
- CXCL12 (C-X-C motif chemokine ligand 12)
- ATM (ATM serine/threonine kinase)
- AMOT (angiomotin)
- JUNB (JunB proto-oncogene, AP-1 transcription factor subunit)
- UBE2L3 (ubiquitin conjugating enzyme E2 L3)
- CFLAR (CASP8 and FADD like apoptosis regulator)
- MMP2 (matrix metallopeptidase 2)
- TBX21 (T-box transcription factor 21)
- TNFAIP3 (TNF alpha induced protein 3)
- FADD (Fas associated via death domain)
- IL10 (interleukin 10)
- IL17C (interleukin 17C)
- STAT1 (signal transducer and activator of transcription 1)
- PSMD2 (proteasome 26S subunit ubiquitin receptor, non-ATPase 2)
- MAPK14 (mitogen-activated protein kinase 14)
- GATA3 (GATA binding protein 3)
- STAT5B (signal transducer and activator of transcription 5B)
- MTOR (mechanistic target of rapamycin kinase)
- SMURF1 (SMAD specific E3 ubiquitin protein ligase 1)
- CD28 (CD28 molecule)
- NEDD4L (NEDD4 like E3 ubiquitin protein ligase)
- CYLD (CYLD lysine 63 deubiquitinase)
- CD44 (CD44 molecule (IN blood group))
- BCR (BCR activator of RhoGEF and GTPase)
- CXCR4 (C-X-C motif chemokine receptor 4)
- RIPK2 (receptor interacting serine/threonine kinase 2)
- REN (renin)
- TGFB1 (transforming growth factor beta 1)
- AMOTL2 (angiomotin like 2)
- CASP8 (caspase 8)
- BAX (BCL2 associated X, apoptosis regulator)
- SMAD2 (SMAD family member 2)
- BCL2 (BCL2 apoptosis regulator)
- TNF (tumor necrosis factor)
- CBLB (Cbl proto-oncogene B)
- CBL (Cbl proto-oncogene)
- APOE (apolipoprotein E)
- KLF10 (KLF transcription factor 10)
- PCBP2 (poly(rC) binding protein 2)
- ICOS (inducible T cell costimulator)
- MAVS (mitochondrial antiviral signaling protein)
- TRAF2 (TNF receptor associated factor 2)
- CD4 (CD4 molecule)
- SIRT6 (sirtuin 6)
- EZH2 (enhancer of zeste 2 polycomb repressive complex 2 subunit)
- WWOX (WW domain containing oxidoreductase)
- SMAD7 (SMAD family member 7)
- ITCH (itchy E3 ubiquitin protein ligase)
- IL2RA (interleukin 2 receptor subunit alpha)
- ATR (ATR checkpoint kinase)
- NDFIP1 (Nedd4 family interacting protein 1)
- RUNX2 (RUNX family transcription factor 2)
